# Ctsd

Organism: Mus musculus
Source: miEAA, NPInter mature

microRNAs (4):
mmu-miR-1982-3p, mmu-miR-423-3p, mmu-miR-540-3p, mmu-miR-1967
